TMEM161B
Homo sapiens, miEAA, miRTarBase mature

microRNAs (20):
hsa-miR-6838-5p, hsa-miR-190a-5p, hsa-miR-15b-5p, hsa-miR-190a-3p, hsa-miR-424-5p, hsa-miR-16-5p, hsa-miR-101-5p, hsa-miR-195-5p, hsa-miR-3129-5p, hsa-miR-1244, hsa-miR-4446-5p, hsa-miR-199b-3p, hsa-miR-15a-5p, hsa-miR-497-5p, hsa-miR-199a-3p, hsa-miR-514b-5p, hsa-miR-190b-5p, hsa-miR-513c-5p, hsa-miR-196a-5p, hsa-miR-4307
